Organism: Bos taurus
Source: Gene Ontology annotations
Aspect: biological process
Evidence codes: IEA electronic annotation

Genes annotated directly (1):
- GCM1 (glial cells missing transcription factor 1): involved in, IEA

GO term: regulation of cell differentiation involved in embryonic placenta development
Any process that modulates the rate, frequency or extent of cell differentiation that contributes to the progression of the placenta over time, from its initial condition to its mature state.
Identifier: GO:0060800
Parent terms: is a regulation of cell differentiation; is a regulation of reproductive process
Regulates: regulates cell differentiation involved in embryonic placenta development
